microRNA set: D3 dopamine receptor binding (GO:0031750)
Species: Homo sapiens
Database: miEAA, GO Annotations indirect mature

microRNAs (20):
hsa-miR-3157-5p, hsa-miR-3689a-5p, hsa-miR-4691-3p, hsa-miR-6818-5p, hsa-miR-6758-5p, hsa-miR-1288-5p, hsa-miR-937-5p, hsa-miR-8081, hsa-miR-6856-5p, hsa-miR-3689e, hsa-miR-3976, hsa-miR-5702, hsa-miR-383-5p, hsa-miR-3689b-5p, hsa-miR-574-5p, hsa-miR-627-5p, hsa-miR-3925-5p, hsa-miR-3689f, hsa-miR-6867-5p, hsa-miR-8055
